Organism: Homo sapiens
Source: KEA3, STRING.bind library
Content: physical partners from STRING

Interacting proteins (23):
- FGFR1OP2 (FGFR1 oncogene partner 2)
- VAV2 (vav guanine nucleotide exchange factor 2)
- CAB39 (calcium binding protein 39)
- PROSER2 (proline and serine rich 2)
- SIKE1 (suppressor of IKBKE 1)
- CAB39L (calcium binding protein 39 like)
- WDR64 (WD repeat domain 64)
- CTTNBP2 (cortactin binding protein 2)
- PPP2R1A (protein phosphatase 2 scaffold subunit Aalpha)
- STK25 (serine/threonine kinase 25)
- DYNLL1 (dynein light chain LC8-type 1)
- STRN3 (striatin 3)
- STRN4 (striatin 4)
- PDCD10 (programmed cell death 10)
- STRIP2 (striatin interacting protein 2)
- STRN (striatin)
- CTTNBP2NL (CTTNBP2 N-terminal like)
- STK26 (serine/threonine kinase 26)
- MOB4 (MOB family member 4, phocein)
- PPP2CB (protein phosphatase 2 catalytic subunit beta)
- PPP2R1B (protein phosphatase 2 scaffold subunit Abeta)
- SLMAP (sarcolemma associated protein)
- PPP2CA (protein phosphatase 2 catalytic subunit alpha)

Kinase: STK24 (serine/threonine kinase 24)
